Organism: Saccharomyces cerevisiae
Source: YeastEnrichr library GO Molecular Function 2018
Set type: genes annotated to a Gene Ontology molecular function

Genes (12):
ODC1, AVT5, DIC1, AVT7, YCF1, YPR003C, DIP5, AVT6, ODC2, BPT1, OAC1, AGC1

Gene list: dicarboxylic acid transmembrane transporter activity (GO:0005310)
